Brugada syndrome 9
Mus musculus, Alliance of Genome Resources disease annotations

A Brugada syndrome that has material basis in heterozygous mutation in the KCND3 gene on chromosome 1p13.

Identifier: DOID:0110226
Synonyms: BRGDA9
Parent terms: is a Brugada syndrome; is a autosomal dominant disease
Evidence codes: IEA electronic annotation

Associated genes (1):
- Kcnd3 (potassium voltage-gated channel, Shal-related family, member 3): implicated via orthology, IEA based on KCND3 (Hsa)
